Organism: Homo sapiens
Source: Harmonizome dataset GO Biological Process Annotations 2015
Set type: biological process

Genes (31):
- SLC26A4 (solute carrier family 26 member 4)
- SLC26A7 (solute carrier family 26 member 7)
- SLC38A7 (solute carrier family 38 member 7)
- NHERF1 (NHERF family PDZ scaffold protein 1)
- SLC1A1 (solute carrier family 1 member 1)
- SLC26A5 (solute carrier family 26 member 5)
- SLC26A1 (solute carrier family 26 member 1)
- SLC13A4 (solute carrier family 13 member 4)
- SLC7A9 (solute carrier family 7 member 9)
- SLC25A26 (solute carrier family 25 member 26)
- SLC13A1 (solute carrier family 13 member 1)
- SLC1A4 (solute carrier family 1 member 4)
- SLC35B2 (solute carrier family 35 member B2)
- SLC19A3 (solute carrier family 19 member 3)
- SLC35F3 (solute carrier family 35 member F3)
- SLC33A1 (solute carrier family 33 member 1)
- TSPAN1 (tetraspanin 1)
- SLC26A11 (solute carrier family 26 member 11)
- SLC3A1 (solute carrier family 3 member 1)
- SLC26A3 (solute carrier family 26 member 3)
- SLC26A9 (solute carrier family 26 member 9)
- CTNS (cystinosin, lysosomal cystine transporter)
- RACGAP1 (Rac GTPase activating protein 1)
- SLC5A6 (solute carrier family 5 member 6)
- SLC26A6 (solute carrier family 26 member 6)
- SLC19A2 (solute carrier family 19 member 2)
- SLC26A10P (solute carrier family 26 member 10, pseudogene)
- SLC26A2 (solute carrier family 26 member 2)
- SLC6A6 (solute carrier family 6 member 6)
- SLC22A8 (solute carrier family 22 member 8)
- SLC26A8 (solute carrier family 26 member 8)

Gene list: sulfur compound transport
The directed movement of compounds that contain sulfur, out of or within a cell, or between cells, by means of some agent such as a transporter or pore. (Gene Ontology, GO_0072348)
Link: http://amigo.geneontology.org/amigo/term/GO:0072348
